Organism: Danio rerio
Source: FishEnrichr library GO Biological Process GeneRIF Predicted zscore
Set type: genes predicted for the term from their co-expression with genes already linked to it

Genes (53):
abrab, ahi1, aicda, asic1a, casp2, clcn2b, cpap, cyp21a2, dmrt1, dnaaf11, draxina, drc4, fgf1a, gcgrb, gpr151, hs2st1a, hsp70.3, hsp90aa1.2, kctd12.1, kif17, ldb2a, ly86, mmachc, msi2b, mtf1,
mul2, ndr2, nphs1, nr4a3, nr5a1a, nsfa, olfm1b, pcdh15a, pdha1b, pgr, pou4f2, prickle2b, rab6a, reep6, scube1, sim1a, slc4a1b, slit2, sox17, spred2b, stmn4, sycp1, tgfb1a, twsg1a, vps39,
zdhhc16a, zic2a, zic3

Set: cilium movement involved in cell motility (GO:0060294)
